Organism: Homo sapiens
Source: Enrichr library Orphanet Augmented 2021
Set type: genes associated with a disease
Resource: http://www.orphadata.org/

Genes (101):
- AHNAK2 (AHNAK nucleoprotein 2)
- AK8 (adenylate kinase 8)
- ALCAM (activated leukocyte cell adhesion molecule)
- ANXA2 (annexin A2)
- APP (amyloid beta precursor protein)
- ARHGEF28 (Rho guanine nucleotide exchange factor 28)
- ARL4D (ARF like GTPase 4D)
- ARL6 (ARF like GTPase 6)
- ARMC9 (armadillo repeat containing 9)
- ARSJ (arylsulfatase family member J)
- ATP10D (ATPase phospholipid transporting 10D (putative))
- ATP5PBP5 (ATP synthase peripheral stalk-membrane subunit b pseudogene 5)
- ATRN (attractin)
- C8orf48 (chromosome 8 open reading frame 48)
- CASP7 (caspase 7)
- CCDC89 (coiled-coil domain containing 89)
- CELSR1 (cadherin EGF LAG seven-pass G-type receptor 1)
- CFAP57 (cilia and flagella associated protein 57)
- CLIP4 (CAP-Gly domain containing linker protein family member 4)
- CROT (carnitine O-octanoyltransferase)
- CTSO (cathepsin O)
- CYP2U1 (cytochrome P450 family 2 subfamily U member 1)
- DIP2C (DIP2 acetate--CoA ligase C (putative))
- DISP1 (dispatched RND transporter family member 1)
- DNAAF8 (dynein axonemal assembly factor 8)
- DNAI3 (dynein axonemal intermediate chain 3)
- DPY19L4 (dpy-19 like 4)
- DYNC2H1 (dynein cytoplasmic 2 heavy chain 1)
- EDA2R (ectodysplasin A2 receptor)
- EPS8 (EGFR pathway substrate 8, signaling adaptor)
- ETNK2 (ethanolamine kinase 2)
- EVA1A (eva-1 homolog A, regulator of programmed cell death)
- EVC (EvC ciliary complex subunit 1)
- EXD2 (exonuclease 3'-5' domain containing 2)
- EXT1 (exostosin glycosyltransferase 1)
- EXT2 (exostosin glycosyltransferase 2)
- FLRT3 (fibronectin leucine rich transmembrane protein 3)
- FRMD6 (FERM domain containing 6)
- FZD1 (frizzled class receptor 1)
- FZD6 (frizzled class receptor 6)
- GLB1L (galactosidase beta 1 like)
- GNS (glucosamine (N-acetyl)-6-sulfatase)
- GPR39 (G protein-coupled receptor 39)
- HEG1 (heart development protein with EGF like domains 1)
- HHAT (hedgehog acyltransferase)
- IFT70A (intraflagellar transport 70A)
- IFT70B (intraflagellar transport 70B)
- ITGA3 (integrin subunit alpha 3)
- JHY (junctional cadherin complex regulator)
- KCNH1 (potassium voltage-gated channel subfamily H member 1)
- KCNJ5-AS1 (KCNJ5 antisense RNA 1)
- KCTD1 (potassium channel tetramerization domain containing 1)
- LRRC1 (leucine rich repeat containing 1)
- MAGED1 (MAGE family member D1)
- MBTPS1 (membrane bound transcription factor peptidase, site 1)
- MYO1B (myosin IB)
- MYOF (myoferlin)
- NEK11 (NIMA related kinase 11)
- NTN4 (netrin 4)
- OSCP1 (organic solute carrier partner 1)
- PALLD (palladin, cytoskeletal associated protein)
- PAM (peptidylglycine alpha-amidating monooxygenase)
- PDGFC (platelet derived growth factor C)
- PKD2 (polycystin 2, transient receptor potential cation channel)
- PLK2 (polo like kinase 2)
- PRKCE (protein kinase C epsilon)
- PTPN13 (protein tyrosine phosphatase non-receptor type 13)
- PTPRK (protein tyrosine phosphatase receptor type K)
- RBBP9 (RB binding protein 9, serine hydrolase)
- RCN1 (reticulocalbin 1)
- RGMB (repulsive guidance molecule BMP co-receptor b)
- RND3 (Rho family GTPase 3)
- SCARB2 (scavenger receptor class B member 2)
- SDC1 (syndecan 1)
- SEMA3C (semaphorin 3C)
- SERTAD4 (SERTA domain containing 4)
- SGCB (sarcoglycan beta)
- SH3BP4 (SH3 domain binding protein 4)
- SH3RF1 (SH3 domain containing ring finger 1)
- SLC39A6 (solute carrier family 39 member 6)
- SMYD2 (SET and MYND domain containing 2)
- SNX7 (sorting nexin 7)
- SPATA18 (spermatogenesis associated 18)
- SPATA20 (spermatogenesis associated 20)
- STARD13 (StAR related lipid transfer domain containing 13)
- STK36 (serine/threonine kinase 36)
- TBC1D16 (TBC1 domain family member 16)
- TBC1D19 (TBC1 domain family member 19)
- TBC1D9 (TBC1 domain family member 9)
- TCTN3 (tectonic family member 3)
- TMEM117 (transmembrane protein 117)
- TMEM254 (transmembrane protein 254)
- TMEM263 (transmembrane protein 263)
- TPBG (trophoblast glycoprotein)
- TRIM32 (tripartite motif containing 32)
- TWF1 (twinfilin actin binding protein 1)
- UBTD2 (ubiquitin domain containing 2)
- USP40 (ubiquitin specific peptidase 40)
- WFS1 (wolframin ER transmembrane glycoprotein)
- ZDHHC1 (zDHHC palmitoyltransferase 1)
- ZNF503 (zinc finger protein 503)

Gene list: Chondrodysplasia-disorder of sex development syndrome ORPHA:1422
